Gene list: epha2
Species: Homo sapiens
Database: Harmonizome dataset GeneRIF Biological Term Annotations
Description: EPH receptor A2. This gene belongs to the ephrin receptor subfamily of the protein-tyrosine kinase family. EPH and EPH-related receptors have been implicated in mediating developmental events, particularly in the nervous system. Receptors in the EPH subfamily typically have a single kinase domain and an extracellular region containing a Cys-rich domain and 2 fibronectin type III repeats. The ephrin receptors are divided into 2 groups based on the similarity of their extracellular domain sequences and their affinities for binding ephrin-A and ephrin-B ligands. This gene encodes a protein that binds ephrin-A ligands. Mutations in this gene are the cause of certain genetically-related cataract disorders.[provided by RefSeq, May 2010] (NCBI Entrez Gene Database, 1969)
Set type: biological term
Association: gene-biological term associations from literature-supported statements describing functions of genes
Measurement: association by literature curation

Genes (51):
- ACP1 (acid phosphatase 1)
- ACT
- ANKS1A (ankyrin repeat and sterile alpha motif domain containing 1A)
- CBL (Cbl proto-oncogene)
- CDH1 (cadherin 1)
- CDH5 (cadherin 5)
- CDX2 (caudal type homeobox 2)
- CIB1 (calcium and integrin binding 1)
- DSG1 (desmoglein 1)
- EFNA1 (ephrin A1)
- EFNA2 (ephrin A2)
- EFNB3 (ephrin B3)
- EGFR (epidermal growth factor receptor)
- EIF2AK2 (eukaryotic translation initiation factor 2 alpha kinase 2)
- EPHA1 (EPH receptor A1)
- EPHA2 (EPH receptor A2)
- EPHA4 (EPH receptor A4)
- EPHA7 (EPH receptor A7)
- EPHB2 (EPH receptor B2)
- EPHB4 (EPH receptor B4)
- EPHB6 (EPH receptor B6)
- ERBB2 (erb-b2 receptor tyrosine kinase 2)
- ESR1 (estrogen receptor 1)
- F3 (coagulation factor III, tissue factor)
- F7 (coagulation factor VII)
- FGF2 (fibroblast growth factor 2)
- FOSL1 (FOS like 1, AP-1 transcription factor subunit)
- HSP90AA1 (heat shock protein 90 alpha family class A member 1)
- ICAM2 (intercellular adhesion molecule 2)
- IGF1R (insulin like growth factor 1 receptor)
- IL13RA2 (interleukin 13 receptor subunit alpha 2)
- INPPL1 (inositol polyphosphate phosphatase like 1)
- LAMC2 (laminin subunit gamma 2)
- LRP1 (LDL receptor related protein 1)
- MET (MET proto-oncogene, receptor tyrosine kinase)
- MIR141 (microRNA 141)
- MIR200A (microRNA 200a)
- MIR26B (microRNA 26b)
- MMP14 (matrix metallopeptidase 14)
- MMP2 (matrix metallopeptidase 2)
- MTOR (mechanistic target of rapamycin kinase)
- MYC (MYC proto-oncogene, bHLH transcription factor)
- PTK2 (protein tyrosine kinase 2)
- PTPN11 (protein tyrosine phosphatase non-receptor type 11)
- RET (ret proto-oncogene)
- RHOA (ras homolog family member A)
- RHOG (ras homolog family member G)
- STK11 (serine/threonine kinase 11)
- TIAM1 (TIAM Rac1 associated GEF 1)
- TP53 (tumor protein p53)
- VEGFA (vascular endothelial growth factor A)
